# negative regulation of lipid catabolic process

Organism: Homo sapiens
Source: Harmonizome dataset GO Biological Process Annotations 2015
Set type: biological process

Any process that stops, prevents, or reduces the frequency, rate or extent of the chemical reactions and pathways resulting in the breakdown of lipids. (Gene Ontology, GO_0050995)

Genes (19):
- PIK3CG (phosphatidylinositol-4,5-bisphosphate 3-kinase catalytic subunit gamma)
- GPLD1 (glycosylphosphatidylinositol specific phospholipase D1)
- CRTC3 (CREB regulated transcription coactivator 3)
- INS (insulin)
- PDE3B (phosphodiesterase 3B)
- CIDEA (cell death inducing DFFA like effector a)
- IL1B (interleukin 1 beta)
- HCAR2 (hydroxycarboxylic acid receptor 2)
- AKT1 (AKT serine/threonine kinase 1)
- APOC1 (apolipoprotein C1)
- CNR1 (cannabinoid receptor 1)
- PLIN5 (perilipin 5)
- ADRA2A (adrenoceptor alpha 2A)
- TNF (tumor necrosis factor)
- BSCL2 (BSCL2 lipid droplet biogenesis associated, seipin)
- PRKAA1 (protein kinase AMP-activated catalytic subunit alpha 1)
- ADORA1 (adenosine A1 receptor)
- APOA2 (apolipoprotein A2)
- APOC3 (apolipoprotein C3)

Link: http://amigo.geneontology.org/amigo/term/GO:0050995
